# damaged DNA binding (GO:0003684)

Organism: Caenorhabditis elegans
Source: WormEnrichr library GO Molecular Function AutoRIF Predicted zscore
Set type: genes predicted for the term from their co-expression with genes already linked to it

Genes (200):
syp-5, dvc-1, T02E1.2, mex-5, mip-2, rpb-3, snpc-1.1, exo-1, secs-1, madf-6, F26G1.1, cyb-2.2, har-2, snpc-1.2, cec-3, msh-2, mans-4, ints-2, inx-14, dnj-26, uvs-1, sgo-1, orc-1, lag-1, puf-6,
hira-1, wee-1.3, tdpt-1, fem-3, bath-2, scc-1, madf-8, him-18, cdk-11.1, aap-1, him-5, mbtr-1, heri-1, usp-46, rsa-2, rtel-1, fbxa-129, Y47G6A.25, lin-54, use-1, nefr-1, D2030.7, hil-4, hrpk-2, rfc-1,
lst-1, mut-7, deps-1, W03C9.2, C16C8.16, B0001.2, F12A10.8, Y119C1A.1, C16C8.12, C50B6.3, pash-1, nfyc-1, D2030.8, ari-1.4, F52C6.3, T10E9.1, H04D03.2, nop-1, B0205.9, T05F1.2, hda-6, cfp-1, picc-1, set-24, D1007.8,
F46B6.5, B0432.10, slfl-3, mes-4, glp-1, fan-1, T24D1.2, supr-1, usip-1, cdc-7, ztf-1, prp-18, hsr-9, spn-4, rmh-1, arle-14, F30F8.1, bath-30, rpap-2, fsn-1, zif-1, T10E9.2, ints-7, wago-1, F55H2.7,
C55B7.11, snpc-4, nprl-3, nse-4, nrde-1, F55A12.5, F48A11.4, sws-1, mina-1, mip-1, lipt-1, Y24F12A.1, hpr-17, Y50D4A.1, eri-1, R06C7.2, nyn-2, mre-11, B0041.8, smc-6, R119.1, ani-2, tbp-1, spd-2, T26A5.6,
F26A1.1, Y54G2A.12, Y50D4C.6, T13F2.6, sna-2, sun-1, alg-5, Y34D9A.3, C49F5.6, duo-3, cpna-3, rad-51, vps-39, W05F2.6, T10B11.8, gon-14, rbbp-5, gldr-2, ztf-18, dsb-2, C34C12.2, H31G24.3, pgs-1, pgap-1, dom-3,
ints-4, dscc-1, cdc-25.1, pir-2, ctf-4, gld-3, F57C9.4, fbxa-206, set-5, ztf-8, ctnb-1, plk-1, apc-1, C13G5.2, C08F8.3, ints-11, F14H3.5, smc-5, F07H5.10, gon-4, sin-3, tsp-12, K09E3.7, lotr-1, zim-2,
daf-18, mex-6, hal-2, ythc-2, ima-1, hop-1, tbg-1, Y37H2A.18, orc-4, polq-1, htp-3, C50E3.5, polk-1, vkmt-1, C28A5.1, rcor-1, brf-1, F55A11.4, rmh-2, cyb-2.1, klp-19, mett-10, eco-1, drsh-1, rfc-3
